Organism: Homo sapiens
Source: Human Phenotype Ontology gene annotations

Genes with this phenotype in their diseases (3):
- CYP27B1 (cytochrome P450 family 27 subfamily B member 1): vitamin D-dependent rickets, type 1A (OMIM:264700); Hypocalcemic vitamin D-dependent rickets (ORPHA:289157, very frequent)
- VDR (vitamin D receptor): vitamin D-dependent rickets, type 2A (OMIM:277440)
- CYP2R1 (cytochrome P450 family 2 subfamily R member 1): Hypocalcemic vitamin D-dependent rickets (ORPHA:289157, very frequent)

Phenotype: Subperiosteal bone resorption
Loss of bone mass occurring beneath the periosteum (the periosteum is the connective-tissue membrane that surrounds all bones except at the articular surfaces). This process may create a serrated and lace-like appearance in periosteal cortical bone.
Identifier: HP:0003106
Synonyms: Subperiosteal erosions
Parent terms: is a Abnormal limb bone morphology
